# Usher syndrome type 1

Organism: Danio rerio
Source: Alliance of Genome Resources disease annotations
Evidence codes: IEA electronic annotation; TAS traceable author statement

An Usher syndrome characterized by profound congenital deafness, vestibular dysfunction and early development of retinitis pigmentosa.

Associated genes (5):
- espn (espin): implicated via orthology, IEA based on ESPN (Hsa)
- ush1c (Usher syndrome 1C): implicated via orthology, IEA based on USH1C (Hsa)
- myo7aa (myosin VIIAa): implicated, TAS (tc320b) PMID:37071854 | implicated via orthology, IEA based on MYO7A (Hsa), Myo7a (Mmu)
- cib2 (calcium and integrin binding family member 2): implicated via orthology, IEA based on Cib2 (Mmu)
- myo7ab (myosin VIIAb): implicated via orthology, IEA based on MYO7A (Hsa), Myo7a (Mmu)

Further genes annotated to more specific terms (5):
cdh23, pcdh15a, pcdh15b, ush1ga, ush1gb

Identifier: DOID:0110826
Synonyms: US1; USH1; Usher Syndrome, Type I
Parent terms: is a Usher syndrome
Child terms with annotated genes: Usher syndrome type 1B (2); Usher syndrome type 1C (1); Usher syndrome type 1D (3); Usher syndrome type 1F (2); Usher syndrome type 1G (2)
